# ARHGAP1

Organism: Homo sapiens
Source: miEAA, NPInter mature

microRNAs (55):
- hsa-miR-324-3p
- hsa-miR-378b
- hsa-miR-1269a
- hsa-miR-379-3p
- hsa-miR-1913
- hsa-miR-655-3p
- hsa-miR-519d-3p
- hsa-miR-4292
- hsa-miR-509-3p
- hsa-miR-526b-3p
- hsa-miR-548t-5p
- hsa-miR-215-5p
- hsa-miR-331-3p
- hsa-miR-200a-3p
- hsa-miR-454-3p
- hsa-miR-411-3p
- hsa-miR-1257
- hsa-miR-1243
- hsa-miR-93-3p
- hsa-miR-20a-3p
- hsa-miR-2110
- hsa-miR-3666
- hsa-miR-20b-3p
- hsa-miR-519a-3p
- hsa-miR-130b-3p
- hsa-miR-422a
- hsa-miR-4295
- hsa-miR-17-3p
- hsa-miR-194-3p
- hsa-miR-377-3p
- hsa-miR-106a-3p
- hsa-miR-301b-3p
- hsa-miR-1224-3p
- hsa-miR-203a-3p
- hsa-miR-130a-3p
- hsa-miR-544b
- hsa-miR-122-3p
- hsa-miR-378c
- hsa-miR-553
- hsa-miR-141-3p
- hsa-miR-595
- hsa-miR-519c-3p
- hsa-miR-301a-3p
- hsa-miR-505-3p
- hsa-miR-101-3p
- hsa-miR-1229-3p
- hsa-miR-378a-3p
- hsa-miR-3157-5p
- hsa-miR-519b-3p
- hsa-miR-106b-3p
- hsa-miR-1205
- hsa-miR-19b-1-5p
- hsa-miR-192-3p
- hsa-miR-1264
- hsa-miR-19a-3p
